microRNA set: Pcdhb19
Species: Mus musculus
Database: miEAA, miRTarBase mature

microRNAs (2):
mmu-miR-126a-5p, mmu-miR-203-3p
